GO term: tRNA transcription by RNA polymerase III
Species: Aspergillus nidulans FGSC A4
Database: Gene Ontology annotations
Description: The synthesis of transfer RNA (tRNA) from a DNA template by RNA polymerase III (Pol III), originating at a Pol III promoter.
Identifier: GO:0042797
Synonyms: tRNA transcription from Pol III promoter; tRNA transcription from RNA polymerase III promoter
Parent terms: is a transcription by RNA polymerase III; is a tRNA transcription
Aspect: biological process
Evidence codes: IBA biological aspect of ancestor; IEA electronic annotation

Genes annotated directly (5):
- ANIA_02747 (DNA-directed RNA polymerase core subunit RPO26): involved in, IBA
- ANIA_00752 (DNA-directed RNA polymerase core subunit RPB5): involved in, IBA; IEA
- ANIA_11183 (DNA-directed RNA polymerase core subunit RPB10): involved in, IBA
- ANIA_10316 (DNA-directed RNA polymerase III core subunit RPO31): involved in, IBA; IEA
- ANIA_02135 (putative DNA-directed RNA polymerase III RPC4): involved in, IBA

Genes annotated directly: involved in, IEA (5):
ANIA_00192, ANIA_01447, ANIA_02415, ANIA_04861, ANIA_06558
